Organism: Homo sapiens
Source: Harmonizome dataset GeneRIF Biological Term Annotations
Set type: biological term
Association: gene-biological term associations from literature-supported statements describing functions of genes
Measurement: association by literature curation

Genes (27):
ADRB2, CXCL8, DICER1, DNASE1, ELANE, F3, FCGR2A, HGFAC, HIF1A, HNRNPA1, HNRNPA2B1, IL17A, IL17F, IL1B, IL6, LAT2, MPO, PTPN6, RORC, RPE65, SLC2A4, SPINT1, TLR4, TNF, TNFRSF1A,
TSLP, VAPB

Gene set: traps
